# TG(22:2(13Z,16Z)/20:3n6/22:2(13Z,16Z))

Organism: Homo sapiens
Source: Harmonizome dataset HMDB Metabolites of Enzymes
Set type: metabolite
Association: protein-metabolite associations by manual literature curation
Measurement: association by literature curation

Genes (34):
- APOA1 (apolipoprotein A1)
- APOA4 (apolipoprotein A4)
- APOA5 (apolipoprotein A5)
- APOB (apolipoprotein B)
- APOC3 (apolipoprotein C3)
- APOE (apolipoprotein E)
- CD36 (CD36 molecule (CD36 blood group))
- CEL (carboxyl ester lipase)
- CES1 (carboxylesterase 1)
- CETP (cholesteryl ester transfer protein)
- CPT1A (carnitine palmitoyltransferase 1A)
- CPT1B (carnitine palmitoyltransferase 1B)
- CPT2 (carnitine palmitoyltransferase 2)
- DGAT1 (diacylglycerol O-acyltransferase 1)
- DGAT2 (diacylglycerol O-acyltransferase 2)
- LIPA (lipase A, lysosomal acid type)
- LIPC (lipase C, hepatic type)
- LIPE (lipase E, hormone sensitive type)
- LIPF (lipase F, gastric type)
- LIPG (lipase G, endothelial type)
- LPL (lipoprotein lipase)
- MGLL (monoglyceride lipase)
- MOGAT1 (monoacylglycerol O-acyltransferase 1)
- MOGAT2 (monoacylglycerol O-acyltransferase 2)
- MOGAT3 (monoacylglycerol O-acyltransferase 3)
- MTTP (microsomal triglyceride transfer protein)
- P4HB (prolyl 4-hydroxylase subunit beta)
- PLB1 (phospholipase B1)
- PNLIP (pancreatic lipase)
- PNLIPRP1 (pancreatic lipase related protein 1)
- PNLIPRP2 (pancreatic lipase related protein 2 (gene/pseudogene))
- PNPLA3 (patatin like domain 3, 1-acylglycerol-3-phosphate O-acyltransferase)
- PNPLA4 (patatin like domain 4, phospholipase and triacylglycerol lipase)
- SLC27A1 (solute carrier family 27 member 1)

Link: http://www.hmdb.ca/metabolites/HMDB54521
